GO term: tRNA processing
Species: Dictyostelium discoideum
Database: Gene Ontology annotations
Description: The process in which a pre-tRNA molecule is converted to a mature tRNA, ready for addition of an aminoacyl group.
Identifier: GO:0008033
Synonyms: tRNA maturation
Parent terms: is a RNA processing; is a tRNA metabolic process
Child terms with annotated genes: tRNA splicing, via endonucleolytic cleavage and ligation (10); tRNA modification (83); tRNA 3'-end processing (6); mitochondrial tRNA processing (12); tRNA 5'-end processing (12)
Aspect: biological process
Evidence codes: IBA biological aspect of ancestor; IDA direct assay; IEA electronic annotation; ISS sequence or structural similarity

Genes annotated directly (14):
- dus2l (tRNA-dihydrouridine synthase 2-like protein): acts upstream of or within, ISS | involved in, IEA
- dnmA (DNA -methyltransferase): involved in, IDA PMID:23877245; IBA
- DDB_G0282855 (hypothetical protein): involved in, IBA
- pop4 (RNase MRP protein subunit): involved in, IDA PMID:21087028; IEA; ISS
- DDB_G0288897 (hypothetical protein): involved in, IBA
- drpp21 (RNase P protein subunit): involved in, ISS; IBA
- DDB_G0284575 (hypothetical protein): involved in, IEA; IBA
- drpp30 (RNase MRP protein subunit): involved in, IDA PMID:17207566; IEA; IBA
- drpp40 (RNase MRP protein subunit): involved in, IDA PMID:17611045
- mpheS (phenylalanine-tRNA ligase): involved in, ISS
- DDB_G0278943 (adenosine deaminase acting on tRNA 1): acts upstream of or within, ISS | involved in, ISS; IBA
- DDB_G0288099 (adenosine deaminase, tRNA-specific): involved in, ISS
- thg1 (tRNA-histidine guanylyltransferase 1): involved in, ISS
- drpp20 (RNase MRP protein subunit): involved in, IDA PMID:17611045; IBA

Genes annotated directly: involved in, IEA (17):
- DDB_G0293548 (hypothetical protein)
- DDB_G0289183 (hypothetical protein)
- ctu1 (ATP-binding domain-containing protein 3)
- dus4l (tRNA-dihydrouridine synthase 4-like protein)
- DDB_G0290623 (hypothetical protein)
- iptC-2 (hypothetical protein)
- DDB_G0268718 (hypothetical protein)
- dus3l (CCCH-type zinc finger-containing protein)
- DDB_G0276633 (hypothetical protein)
- DDB_G0293682 (hypothetical protein)
- trmu (tRNA -methyltransferase)
- iptC-1 (hypothetical protein)
- fsjA (rRNA -methyltransferase)
- DDB_G0277081 (hypothetical protein)
- iptB (hypothetical protein)
- dus1l (tRNA-dihydrouridine synthase 1-like protein)
- pop5 (RNase MRP protein subunit)

Further genes annotated to more specific terms (82):
DDB_G0275399, DDB_G0288723, DDB_G0286161, DDB_G0272030, elp3, DDB_G0286929, DDB_G0275847, DDB_G0286701, gtpbp3, DDB_G0285335, DDB_G0287079, DDB_G0267512, DDB_G0279743, DDB_G0295715, DDB_G0288027, DDB_G0273625, ctu2, DDB_G0288019, DDB_G0275667, DDB_G0293404, DDB_G0273135, DDB_G0278955, DDB_G0278491, trmt61, DDB_G0283445,
DG2033, DDB_G0274491, DDB_G0283737, nat10, sepsecs, DDB_G0276531, DDB_G0291299, DDB_G0274745, DDB_G0293380, elp2, DDB_G0271914, DDB_G0291908, elp1, DDB_G0273777, DDB_G0276569, DDB_G0277347, DDB_G0273343, elp4, DDB_G0275625, pop1, DDB_G0278481, DDB_G0291816, DDB_G0285499, pus3, DDB_G0268496,
DDB_G0292448, DDB_G0283061, DDB_G0277337, DDB_G0286567, DDB_G0269666, DDB_G0268624, trmt5, qtrt1, DDB_G0267794, DDB_G0281619, bud32, wdr4, clp1, DDB_G0282155, DDB_G0274073, DDB_G0275613, DDB_G0269348, mettl1, DDB_G0272442, DDB_G0279155, DDB_G0289191, DDB_G0271378, DDB_G0293222, DDB_G0273027, DDB_G0288255,
trmt6, mocs3, DDB_G0293504, DDB_G0282171, pus1, drpp25, DDB_G0271370
